Organism: Aspergillus nidulans FGSC A4
Source: Gene Ontology annotations
Aspect: biological process
Evidence codes: IEA electronic annotation

Genes annotated directly (1):
- ANIA_07206 (Ras family GTPase TEM1): involved in, IEA

Further genes annotated to more specific terms (33):
ANIA_00103, ANIA_00143, ANIA_00808, ANIA_00844, ANIA_01545, ANIA_01661, ANIA_01779, ANIA_02130, ANIA_02686, ANIA_03159, ANIA_03450, ANIA_04169, ANIA_04735, ANIA_05495, ANIA_05815, ANIA_05820, ANIA_06288, ANIA_07077, ANIA_08002, ANIA_08013, ANIA_08751, ANIA_10088, ANIA_10394, bimG, ccr4,
cdcA, laeA, mpkB, nimA, nimE, nimT, nimX, pbsA

GO term: positive regulation of cell cycle process
Any process that increases the rate, frequency or extent of a cellular process that is involved in the progression of biochemical and morphological phases and events that occur in a cell during successive cell replication or nuclear replication events.
Identifier: GO:0090068
Parent terms: is a regulation of cell cycle process; is a positive regulation of cell cycle
Regulates: positively regulates cell cycle process
Child terms with annotated genes: positive regulation of nuclear cell cycle DNA replication (2); positive regulation of cytokinesis (5); positive regulation of meiotic nuclear division (1); positive regulation of mitotic nuclear division (9); positive regulation of chromosome segregation (7); positive regulation of ascospore formation (3); positive regulation of mitotic cell cycle spindle assembly checkpoint (1); positive regulation of cell septum assembly (2); positive regulation of cell cycle phase transition (21); positive regulation of meiotic DNA double-strand break formation (1); positive regulation of mitotic chromosome condensation (1); positive regulation of chromosome separation (7)
